HP_SMALL_POSTERIOR_FOSSA
Homo sapiens, MSigDB 2026.2.Hs, Human Phenotype Ontology

Small posterior fossa

Exact source: HP:0040010

Members (6):
DKK1, MRE11, SOX3, YWHAZ, TAF8, SKOR2
